# DLNP_95, allen brain

Organism: Homo sapiens
Source: Human Reference Atlas ASCT+B tables
Organ: allen brain
References: Siletti, Kimberly et al. 2022. "Transcriptomic diversity of cell types across the adult human brain." bioRxiv. https://doi.org/10.1101/2022.10.12.511898; https://doi.org/10.1101/2022.10.12.511898

Gene markers (4):
FSHR RP11-354I13.2 MYOCD NPSR1-AS1

Located in: gray matter of forebrain
